Set: Peptidase M10, metallopeptidase
Species: Homo sapiens
Database: Harmonizome dataset InterPro Predicted Protein Domain Annotations
Link: https://www.ebi.ac.uk/interpro/entry/IPR001818
Set type: protein domain
Association: protein-protein domain associations by sequence similarity to domain signatures
Measurement: association by computational motif search

Genes (23):
MMP1, MMP10, MMP11, MMP12, MMP13, MMP14, MMP15, MMP16, MMP17, MMP19, MMP2, MMP20, MMP21, MMP23B, MMP24, MMP25, MMP26, MMP27, MMP28, MMP3, MMP7, MMP8, MMP9
